ZNF326 (zinc finger protein 326)
Homo sapiens, ChEA3 tissue library, endocrine glands

Content: genes co-expressed with the factor in samples of this tissue

Co-expressed genes (300):
TRMT61B, DEPDC5, CDC20P1, RP11-313P13.4, HMGN2P27, RP11-104D3.2, RP11-820K3.2, CHCHD6, PTTG2, RP11-972K6.1, MTCO2P15, NSUN7, RP11-272G22.2, RP11-409K15.1, TUBB7P, DAZAP2P1, TUBBP10, CTD-2192J16.24, RP11-277B15.1, RPL21P28, CCDC34, CDC20, RP11-570P14.1, PMS2P5, GPR26,
RPSAP17, ERP29P1, RP11-196I18.3, RPS2P35, RP11-180P8.5, AC008264.4, RP11-79P5.3, RP11-555K12.2, C2orf80, CDK4P1, RMI2, RP11-509M23.1, RGPD4, RPL29P33, AC090804.1, SLC17A8, OSR2, ONECUT1, OTX1, RP11-864G5.1, RPL21P131, UPK3B, AKR1D1, PATE4, CFAP418,
CRYBB2, RP11-211N8.3, GTSE1, RPS2P52, LRFN1, SPDYA, TP53RK, ZFAND4, CCDC28B, RPL5P6, EEF1A1P42, HNRNPCP4, TPSB2, CNGA1, HOXA7, PCDHA5, MRPL50P2, CDT1, KCTD21, TRIM6, BLOC1S4, DNAH9, AC068044.1, RP4-673D20.3, YBEY,
CTD-2583A14.9, ZNF749, RADIL, MIGA2, ZNF69, CLUL1, TUBD1, RFC2, NUDT15, MSI1, LIN37, TIGD5, CUL7, CTD-2369P2.12, GAP43, IFI35, PLA2G4D, H2AZ1, OTUB2, ARNT, THNSL1, COPS7A, RHOJ, GLI4, ZC3H18,
AC009060.2, DDX56, RP11-6K23.1, HMGN2, PDF, ZNF239, RPUSD2, CHCHD5, PMS2P2, AC079753.4, HDHD3, FOXD2, ACTR3C, HMGN2P4, DPF2, MTCO3P21, GPT2, TMEM132B, SPIN4, RP11-166B2.1, IMPG2, BSCL2, ELP4, TST, RPL31P7,
DHRS12, APOH, CPSF3, INTS12, PFDN1, UQCC3, OPA3, MTHFS, POLE3, WDR97, BANP, LYAR, ST20-MTHFS, RP11-44F14.1, ATG9A, PCBD2, COA1, SYNGR1, PDS5B, EXOSC3, CLNK, MPST, AL022067.1, USP9YP4, CTNNBIP1,
LRRC74BNL, GPRASP2, NADK2, SPSB4, PEX11B, C1orf52, GOLPH3L, FAM153CP, LGSN, MAML3, DLAT, ATG4B, COMMD7, MED18, PTCD2, RPSAP69, CCT7, HSPE1P11, EEF1B2P3, TMEM52, CHKB-CPT1B, FAM234A, BRF2, ITGA10, ZNF74,
MIS18A, RPL36AP26, STX1B, KRT15, LEAP2, RPS23P8, RPS7P15, EXOSC3P1, PTTG1, ZNF566, SIKE1, RP11-364L4.1, CAVIN3, SPMIP5, ASPSCR1, NDUFA2, C8orf76, TRHDE, EEF1A1P38, KLHL27, TIRAP, HSPA9P1, FNDC10, CRACR2A, ARL5C,
TRIM73, VSX1, VSIR, RPL7AP31, FADS6, ITGB3BP, PCDHA9, ANKRD10, RP11-597G23.1, FAM153A, PCDHB13, RP11-346I3.2, RAD9B, SYT15, PORCN, SCART1, SVBP, ZNF19, SHARPIN, IFNLR1, POLR2A, HAUS6, RP11-393N4.2, FAU, EIF2S2P4,
SLCO1A2, RBM10, SENP3-EIF4A1, MRPS26, PSMA7, UQCR10, ASZ1, BUD23, TRIP10, RPS2P4, DSTNP2, TRIM65, RP11-849H4.2, PLPP5, BHMT2, APEX2, WDR12, RP11-231P20.2, PKIA, COMMD8, RP11-477G18.1, WDR45, RP11-209M4.1, RP11-326E7.1, VPS54,
SHF, CCNJL, BCL7A, KBTBD8, UBIAD1, AC098614.2, CTD-2547L16.3, RIN1, RHNO1, CCDC163, FXN, PEBP1P2, AGXT, CENPN, TUBBP6, TRA2B, UGT8, SNRPD3, AC243587.1, HMGN2P5, GIMAP2, MTND2P12, ACSM2A, NDUFS8, RHOF,
SEPTIN14, LSM5, APIP, HSP90AA2P, PTPN22, RINL, PMS2, CCDC162P, CLBA1, ZKSCAN3, FAM9C, PHF20, ITFG2, SAMD5, SMIM11B, SH3BP2, RBM14, ZNF417, RP11-617J18.1, SMC2, AC017081.1, AC017081.3, HEMK2, TLR10, ZNF43
